normal histone H3-K9 acetylation at centromere outer repeat during vegetative growth
Schizosaccharomyces pombe, PomBase single-locus phenotype annotations

A cellular process phenotype observed in the vegetative growth phase of the life cycle in which acetylation of lysine at position 9 of histone H3 in centromere outer repeat regions is normal (i.e. indistinguishable from wild type).

Identifier: FYPO:0003575
Synonyms: normal histone H3-K9 acetylation at centromere otr during vegetative growth; normal histone H3-K9 acetylation at centromeric outer repeat region during vegetative growth; normal histone H3K9 acetylation at centromere outer repeat during vegetative growth
Parent terms: is a normal histone H3-K9 acetylation during vegetative growth

Genes whose perturbation gives this phenotype (3):
- mlo3 (RNA-binding protein Mlo3): mlo3delta (deletion, Chromatin immunoprecipitation experiment) PMID:30652128
- gcn5 (SAGA complex histone acetyltransferase catalytic subunit Gcn5): gcn5delta (deletion, Chromatin immunoprecipitation experiment) PMID:30573453
- pcf1 (histone H3-H4 chaperone, CAF assembly factor (CAF-1) complex subunit A Pcf1): pcf1delta (deletion, Chromatin immunoprecipitation experiment) PMID:18761674
